# XRD-0394

Organism: Homo sapiens
Source: Probes & Drugs

Targets (4):
- ATM (ATM serine/threonine kinase): inhibitor; biochemical pActivity 8.61
- PRKDC (protein kinase, DNA-activated, catalytic subunit): inhibitor; biochemical pActivity 9.2; cellular pActivity 9.05
- PIK3CA (phosphatidylinositol-4,5-bisphosphate 3-kinase catalytic subunit alpha): inhibitor; biochemical pActivity 7.8
- PIK3CD (phosphatidylinositol-4,5-bisphosphate 3-kinase catalytic subunit delta): inhibitor; biochemical pActivity 7.14
